# PD007633

Organism: Homo sapiens
Source: Probes & Drugs

Targets (4):
- AMPC: inhibitor; covalent; biochemical pActivity 5.77
- BLAZ: inhibitor
- KPC-2: inhibitor; covalent
- SUBC: biochemical pActivity 5.1
